lipid storage
Candida parapsilosis CDC317, Gene Ontology annotations

The accumulation and maintenance in cells or tissues of lipids, compounds soluble in organic solvents but insoluble or sparingly soluble in aqueous solvents. Lipid reserves can be accumulated during early developmental stages for mobilization and utilization at later stages of development.

Identifier: GO:0019915
Synonyms: lipid retention; retention of lipids; sequestration of lipids; storage of lipids
Parent terms: is a nutrient storage
Child terms with annotated genes: lipid droplet formation (2)
Aspect: biological process
Evidence codes: IEA electronic annotation

Genes annotated directly: acts upstream of or within, IEA (4):
- CPAR2_802230 (uncharacterized protein)
- CPAR2_402130 (uncharacterized protein)
- CPAR2_203630 (uncharacterized protein)
- SMP2 (phosphatidate phosphatase)

Further genes annotated to more specific terms (2):
- ARE2 (sterol acyltransferase)
- LRO1 (phospholipid:diacylglycerol acyltransferase)
